Organism: Mus musculus
Source: CellMarker 2.0
Tissue: Embryo
Condition: normal

Marker genes (12):
- Alkaline phosphatase: experiment (PMID 21057976)
- Dppa2 (developmental pluripotency associated 2): experiment (PMID 33027665)
- Esrrb (estrogen related receptor, beta): review (PMID 31980032)
- Fut4 (fucosyltransferase 4): reported as SSEA-1; experiment (PMID 17980868, 21057976)
- Gbx2 (gastrulation brain homeobox 2): experiment (PMID 33027665)
- Klf4 (Kruppel-like transcription factor 4 (gut)): experiment (PMID 33027665); review (PMID 31980032)
- Nanog (Nanog homeobox): experiment (PMID 33027665); review (PMID 31980032)
- Pou5f1 (POU domain, class 5, transcription factor 1): reported as Oct4; experiment (PMID 16433621, 17980868, 21057976, 33027665)
- PrE: experiment (PMID 35137179)
- Sox2 (SRY (sex determining region Y)-box 2): experiment (PMID 21057976)
- Tdh (L-threonine dehydrogenase): review (PMID 31980032)
- Tfpi (tissue factor pathway inhibitor): reported as EPI; experiment (PMID 35137179)

Cell type: Embryonic stem cell, Embryo
Cell Ontology: CL:0002322
Papers: Expression of the Gas7 gene and Oct4 in embryonic stem cells of mice. Stem cells and development 2006 (PMID 16433621) | Establishment of stem cell lines from nuclear transferred and parthenogenetically activated mouse oocytes for therapeutic cloning. Fertility and sterility 2007 (PMID 17980868) | Vitrification of mouse embryo-derived ICM cells: a tool for preserving embryonic stem cell potential?. Journal of assisted reproduction and genetics 2010 (PMID 21057976) | scMAGeCK links genotypes with multiple phenotypes in single-cell CRISPR screens. Genome biology 2020 (PMID 31980032) | Parallel Single-Cell RNA-Seq and Genetic Recording Reveals Lineage Decisions in Developing Embryoid Bodies. Cell reports 2020 (PMID 33027665) | Klf4 methylated by Prmt1 restrains the commitment of primitive endoderm. Nucleic acids research 2022 (PMID 35137179)
